Organism: Homo sapiens
Source: DisGeNET, all sources
Class: Disease or Syndrome

Score 0.3 or more (28):
- ACTA2 (actin alpha 2, smooth muscle)
- ACTN4 (actinin alpha 4)
- AGT (angiotensinogen)
- COL4A1 (collagen type IV alpha 1 chain)
- CCN2 (cellular communication network factor 2)
- EDN1 (endothelin 1)
- FN1 (fibronectin 1)
- GNAQ (G protein subunit alpha q)
- MPV17 (mitochondrial inner membrane protein MPV17)
- MYH9 (myosin heavy chain 9)
- MYH10 (myosin heavy chain 10)
- MYO1E (myosin IE)
- NOS2 (nitric oxide synthase 2)
- NPHS1 (NPHS1 adhesion molecule, nephrin)
- SERPINE1 (serpin family E member 1)
- PAX2 (paired box 2)
- PCNA (proliferating cell nuclear antigen)
- SPP1 (secreted phosphoprotein 1)
- TGFB1 (transforming growth factor beta 1)
- TRPC6 (transient receptor potential cation channel subfamily C member 6)
- NPHS2 (NPHS2 stomatin family member, podocin)
- APOL1 (apolipoprotein L1)
- ZMPSTE24 (zinc metallopeptidase STE24)
- CD2AP (CD2 associated protein)
- HAVCR1 (hepatitis A virus cellular receptor 1)
- ANLN (anillin, actin binding protein)
- INF2 (inverted formin 2)
- CRB2 (crumbs cell polarity complex component 2)

Disease: Hyalinosis, Segmental Glomerular
UMLS: C0086432
